# ketoconazole

Organism: Homo sapiens
Source: Probes & Drugs

Targets (90):
- ABCB1 (ATP binding cassette subfamily B member 1): biochemical pActivity 5.92; cellular pActivity 5.25
- ABCB11 (ATP binding cassette subfamily B member 11): biochemical pActivity 5.43; cellular pActivity 5.47
- ABCB1A: cellular pActivity 5.15
- ABCB1B: cellular pActivity 5.16
- ABCC4 (ATP binding cassette subfamily C member 4 (PEL blood group)): cellular pActivity 4.16
- ABCG2 (ATP binding cassette subfamily G member 2 (JR blood group)): cellular pActivity 4.82
- ADORA3 (adenosine A3 receptor): biochemical pActivity 4.75
- ADRA1A (adrenoceptor alpha 1A): biochemical pActivity 4.64
- ADRA1B (adrenoceptor alpha 1B): biochemical pActivity 4.77
- ADRA2A (adrenoceptor alpha 2A): cellular pActivity 4.92
- ADRA2B (adrenoceptor alpha 2B): cellular pActivity 4.91
- ALDH1A1 (aldehyde dehydrogenase 1 family member A1): biochemical pActivity 4.4
- ALOX15 (arachidonate 15-lipoxygenase): biochemical pActivity 5.27
- AR (androgen receptor): binding agent
- BLM (BLM RecQ like helicase): biochemical pActivity 5.45
- CACNA1C (calcium voltage-gated channel subunit alpha1 C): cellular pActivity 5.46
- CHRM1 (cholinergic receptor muscarinic 1): biochemical pActivity 4.97
- CHRM2 (cholinergic receptor muscarinic 2): cellular pActivity 4.8
- CYP11A1 (cytochrome P450 family 11 subfamily A member 1): biochemical pActivity 5.59
- CYP11B1 (cytochrome P450 family 11 subfamily B member 1): biochemical pActivity 6.65; cellular pActivity 6.9
- CYP11B2 (cytochrome P450 family 11 subfamily B member 2): biochemical pActivity 7.09; cellular pActivity 6.64
- CYP125: biochemical pActivity 4.57
- CYP142: biochemical pActivity 4.68
- CYP17A1 (cytochrome P450 family 17 subfamily A member 1): inhibitor; biochemical pActivity 6.06; cellular pActivity 7.18
- CYP19A1 (cytochrome P450 family 19 subfamily A member 1): biochemical pActivity 5.71; cellular pActivity 5.89
- CYP1A2 (cytochrome P450 family 1 subfamily A member 2): biochemical pActivity 4.58
- CYP21A2 (cytochrome P450 family 21 subfamily A member 2): inhibitor; biochemical pActivity 5.0; cellular pActivity 5.37
- CYP24A1 (cytochrome P450 family 24 subfamily A member 1): biochemical pActivity 6.33; cellular pActivity 6.52
- CYP26A1 (cytochrome P450 family 26 subfamily A member 1): biochemical pActivity 6.18; cellular pActivity 4.92
- CYP26B1 (cytochrome P450 family 26 subfamily B member 1): biochemical pActivity 6.85
- CYP27B1 (cytochrome P450 family 27 subfamily B member 1): biochemical pActivity 6.47
- CYP2A2: biochemical pActivity 6.34
- CYP2C11: biochemical pActivity 4.08
- CYP2C19 (cytochrome P450 family 2 subfamily C member 19): biochemical pActivity 4.9
- CYP2C8 (cytochrome P450 family 2 subfamily C member 8): biochemical pActivity 5.71
- CYP2C9 (cytochrome P450 family 2 subfamily C member 9): biochemical pActivity 4.9
- CYP2D6 (cytochrome P450 family 2 subfamily D member 6 (gene/pseudogene)): biochemical pActivity 5.0
- CYP3A4 (cytochrome P450 family 3 subfamily A member 4): inhibitor; biochemical pActivity 7.0; cellular pActivity 6.82
- CYP3A43 (cytochrome P450 family 3 subfamily A member 43): biochemical pActivity 6.88
- CYP3A5 (cytochrome P450 family 3 subfamily A member 5): biochemical pActivity 6.88
- CYP3A7 (cytochrome P450 family 3 subfamily A member 7): biochemical pActivity 6.88
- CYP4F2 (cytochrome P450 family 4 subfamily F member 2): biochemical pActivity 5.96
- CYP51A1 (cytochrome P450 family 51 subfamily A member 1): biochemical pActivity 6.96; cellular pActivity 6.72
- CYP7A1 (cytochrome P450 family 7 subfamily A member 1): biochemical pActivity 6.16
- CYP8B1 (cytochrome P450 family 8 subfamily B member 1): biochemical pActivity 5.66
- ERG11: inhibitor
- GMNN (geminin DNA replication inhibitor): biochemical pActivity 4.9
- GNRHR (gonadotropin releasing hormone receptor): biochemical pActivity 7.76
- HIF1A (hypoxia inducible factor 1 subunit alpha): biochemical pActivity 5.1
- HMOX1 (heme oxygenase 1): biochemical pActivity 6.52
- HMOX2 (heme oxygenase 2): biochemical pActivity 5.15
- HRH2 (histamine receptor H2): cellular pActivity 4.66
- HSP90AA1 (heat shock protein 90 alpha family class A member 1): biochemical pActivity 6.36
- HTR1B (5-hydroxytryptamine receptor 1B): biochemical pActivity 5.04
- HTR2A (5-hydroxytryptamine receptor 2A): cellular pActivity 4.72
- HTR2B (5-hydroxytryptamine receptor 2B): cellular pActivity 4.82
- IDO1 (indoleamine 2,3-dioxygenase 1): biochemical pActivity 4.55
- KCNA10 (potassium voltage-gated channel subfamily A member 10): blocker; biochemical pActivity 6.3
- KCNH2 (potassium voltage-gated channel subfamily H member 2): inhibitor; biochemical pActivity 5.72; cellular pActivity 5.72
- KEAP1 (kelch like ECH associated protein 1): biochemical pActivity 5.78
- KMT2A (lysine methyltransferase 2A): biochemical pActivity 4.9
- LEF: biochemical pActivity 4.5
- LMNA (lamin A/C): biochemical pActivity 6.43
- MAPK1 (mitogen-activated protein kinase 1): biochemical pActivity 4.78
- MAPT (microtubule associated protein tau): biochemical pActivity 4.78
- MEN1 (menin 1): biochemical pActivity 4.9
- NFE2L2 (NFE2 like bZIP transcription factor 2): biochemical pActivity 5.78
- NFKB1 (nuclear factor kappa B subunit 1): biochemical pActivity 5.25
- NPSR1 (neuropeptide S receptor 1): biochemical pActivity 4.9
- NR1H2 (nuclear receptor subfamily 1 group H member 2): biochemical pActivity 5.33
- NR1H4 (nuclear receptor subfamily 1 group H member 4): biochemical pActivity 4.82
- NR1I2 (nuclear receptor subfamily 1 group I member 2): antagonist; biochemical pActivity 4.72
- NR1I3 (nuclear receptor subfamily 1 group I member 3): antagonist; biochemical pActivity 5.3
- NR3C1 (nuclear receptor subfamily 3 group C member 1): biochemical pActivity 5.72
- OPRD1 (opioid receptor delta 1): cellular pActivity 5.12
- PF3D7_1443900: biochemical pActivity 5.89
- PMP22 (peripheral myelin protein 22): biochemical pActivity 4.37
- RARB (retinoic acid receptor beta): cellular pActivity 5.48
- RORC (RAR related orphan receptor C): biochemical pActivity 5.15
- SLC18A2 (solute carrier family 18 member A2): biochemical pActivity 6.24
- SLC22A1 (solute carrier family 22 member 1): cellular pActivity 5.58
- SLC29A1 (solute carrier family 29 member 1 (Augustine blood group)): biochemical pActivity 4.45
- SLC6A2 (solute carrier family 6 member 2): cellular pActivity 4.62
- SLC6A3 (solute carrier family 6 member 3): cellular pActivity 4.68
- SLC6A4 (solute carrier family 6 member 4): biochemical pActivity 6.35; cellular pActivity 6.42
- TACR2 (tachykinin receptor 2): cellular pActivity 5.0
- TBXAS1 (thromboxane A synthase 1): cellular pActivity 5.67
- THPO (thrombopoietin): biochemical pActivity 4.9
- TSHR (thyroid stimulating hormone receptor): biochemical pActivity 4.75
- UGT1A1 (UDP glucuronosyltransferase family 1 member A1): cellular pActivity 4.73
